VEGFA
Homo sapiens, Harmonizome dataset DGIdb Drug Targets 2026

vascular endothelial growth factor A. This gene is a member of the PDGF/VEGF growth factor family and encodes a protein that is often found as a disulfide linked homodimer. This protein is a glycosylated mitogen that specifically acts on endothelial cells and has various effects, including mediating increased vascular permeability, inducing angiogenesis, vasculogenesis and endothelial cell growth, promoting cell migration, and inhibiting apoptosis. Elevated levels of this protein is linked to POEMS syndrome, also known as Crow-Fukase syndrome. Mutations in this gene have been associated with proliferative and nonproliferative diabetic retinopathy. Alternatively spliced transcript variants, encoding either freely secreted or cell-associated isoforms, have been characterized. There is also evidence for the use of non-AUG (CUG) translation initiation sites upstream of, and in-frame with the first AUG, leading to additional isoforms. [provided by RefSeq, Jul 2008] (NCBI Entrez Gene Database, 7422)

Link: https://dgidb.org/results?searchType=drug&searchTerms=VEGFA
Set type: drug
Association: protein-drug associations by data aggregation and curation
Measurement: association by data aggregation

Genes (2):
FLT1, KDR
